Exopher
Homo sapiens, Harmonizome dataset COMPARTMENTS Text-mining Protein Localization Evidence Scores 2025

Link: http://amigo.geneontology.org/amigo/term/GO:0160014
Set type: cellular component
Association: protein-cellular component associations from automated text-mining of biomedical literature
Measurement: association by text-mining

Genes (306):
MERTK, TSPAN4, SLC6A4, GULP1, SIDT1, PINK1, CD63, SNCA, TIMD4, ATG7, TOMM20, PRKN, CD9, CCR2, CD81, MEGF10, ARRDC1, BNIP3, ELMO3, TSG101, UNC119, BNIP3L, PDLIM7, GJA1, MAP1LC3C,
ELMO2, IFT122, ARL5B, PPIE, TARDBP, AQR, OPTN, ANXA1, STX17, KLHL27, SMPD2, RTL10, LYVE1, CD38, MAP3K9, CALCOCO2, FUNDC1, IGF1, EI24, ELMO1, APP, GABARAPL1, SIGLEC1, ARF6, GABARAP,
ATG5, SCARB2, IL1B, STAMBP, RAB27A, CGAS, MEX3D, HSPA8, TAF15, EPG5, GABARAPL2, RAB5A, FKBP8, BCL2L13, MREG, LGR4, ULK1, CD36, ITGAM, SNX9, ATG16L1, TSPAN18, MTOR, SQSTM1, TFEB,
MON1A, HIF1A, HNRNPA2B1, SCARB1, SEC62, AMBRA1, HSPA4, MYO19, WIPI2, TINAGL1, KSR1, MFGE8, PRNP, GPM6A, WDFY3, CTDSPL, CD300C, RAB11FIP3, PIK3C3, ATG3, UNC45B, PSMD12, NKRF, WDR35, ANO6,
RHOT1, DOCK1, LAMP1, ATAD2, ZNF18, IL10, TBPL1, NIPSNAP2, PCSK1N, WIPI1, CCPG1, TSPAN8, SERPINE3, TNPO1, IGDCC3, LIPN, CX3CR1, BECN1, FUS, VARS1, SOS1, RETREG1, MYH6, SOD1, MAP1LC3B,
NIPSNAP1, TLR4, ITM2B, MKLN1, INS, HSP90AB1, IL6, LRP5, SH2D1B, ADAM10, DNAH8, AREG, TRPV4, HSP90AA1, THEM5, TGFB1, CD72, DNAJC5G, SDCBP, MAP3K2, AKT1, ATG13, CCL2, METRNL, CSF1R,
PLCXD3, CHMP1A, F5, METAP1, KIF5B, METRN, MRC1, PTEN, PHB2, ARL8B, MFN2, NLRP3, CDH6, TAX1BP1, PPARGC1A, CORO7-PAM16, COX8A, JMJD6, YWHAQ, ATAT1, STK4, MFN1, SP140L, RTN3, CD47,
EXOC5, RAB10, NDUFS4, ZNF385A, SIRT1, WDR47, TYRO3, LCN2, AXL, XBP1, SNAP29, TSC22D4, CYCS, TEX264, STX4, NR4A1, TNF, MORC4, AGXT, KDM6B, VGF, RB1CC1, CSF1, ATP5F1A, FIS1,
EXT1, NBR1, FYCO1, RUBCN, AFF1, ATL3, CD163, GMEB1, KIF1A, PTPRC, TRAK1, MAPK8IP3, MMP10, NDUFS2, CD82, MYH14, DNAJC5B, ERV3-1, ALDH7A1, GSTM2, ERVFRD-1, BAG3, DNM1L, PDCD6IP, TLR3,
ERVW-1, VMP1, RAB35, MATR3, EGFR, VDAC2, HOXA5, MFF, NEXN, SFTPC, LIPJ, RALA, IL4, ATG101, TOMM70, ATF4, SLC15A1, FOLR2, FEM1C, SUN1, RNASE1, ATG12, FCGR1A, KGD4, VAMP7,
FLCN, ATXN3L, ANXA5, ACKR5, SERPINB5, VDAC1, SNAP23, GPC1, IRF3, TP53, TRIM16, PHF11, LGI3, FBXO27, STAT1, STX3, UBE2QL1, CD59, UBR7, DIAPH3, ST7L, MIURF, SLC25A27, TMED10, LGALS3,
PIK3CB, TRIM71, CLSTN1, ATG14, CUBN, PLA2G10, PIK3CG, GBA1, ZFYVE1, JUN, SLC2A1, GPRC5C, LIPM, FASLG, PKN2, PIK3CA, VPS13C, ZNF362, LGMN, CD4, CD8A, STAT3, SLC25A42, CCM2, CREB1,
EPAS1, SYNJ2BP, SLC5A2, TREM2, THPO, BCL2
